Chronic Stable Angina
Homo sapiens, Enrichr library MAGMA Drugs and Diseases

Set type: genes mapped to variants associated with a trait
Resource: https://github.com/nybell/drugsets/tree/main/DATA/GENESETS

Genes (13):
- CACNA2D1 (calcium voltage-gated channel auxiliary subunit alpha2delta 1)
- CYP3A5 (cytochrome P450 family 3 subfamily A member 5)
- CACNA1S (calcium voltage-gated channel subunit alpha1 S)
- CACNA1D (calcium voltage-gated channel subunit alpha1 D)
- CACNG1 (calcium voltage-gated channel auxiliary subunit gamma 1)
- NPPA (natriuretic peptide A)
- CACNA1C (calcium voltage-gated channel subunit alpha1 C)
- CACNA1B (calcium voltage-gated channel subunit alpha1 B)
- CYP3A4 (cytochrome P450 family 3 subfamily A member 4)
- CACNB2 (calcium voltage-gated channel auxiliary subunit beta 2)
- AGT (angiotensinogen)
- ACE (angiotensin I converting enzyme)
- CACNA1F (calcium voltage-gated channel subunit alpha1 F)
